# ZNF121 (zinc finger protein 121)

Organism: Homo sapiens
Source: ChEA3 tissue library, pancreas
Content: genes co-expressed with the factor in samples of this tissue

Co-expressed genes (300):
ZNF557, DNAH14, AFG2A, ZNF724, SENP5, ZNF850, NOL9, ZNF543, SLC60A2, ZNF101, ZNF273, ZRANB3, ZGRF1, METTL8, PARGP1, ZNF674, CEP78, UBXN2A, ZNF644, SCO1, TVP23C, ZNF283, ZNF124, ZNF765, POMK,
ZNF419, MTPAP, ZNF460, CEP76, GPALPP1, ZNF225, LRIG2, SUGT1, TYW5, MPHOSPH9, ZNF714, MMS22L, XPNPEP3, RO60, ZNF527, ZNF8, ZNF544, CEP43, RPP14, ALDH8A1, ZNF891, NKAP, BRWD1, RNF125, SKA1,
IRGQ, SCAI, TAF8, ZNF490, CEP192, PSPN, MGA, ZNF451, PDP2, OPHN1, MDM4, AP4S1, NDUFAF5, DNAJC2, HYKK, S100PBP, GTF2H2, L2HGDH, CCDC150, SLC35A3, ZNF675, HDIP1, ABRAXAS1, MEIOC, ZBTB8A,
MRPS17P1, H4C5, SEPTIN7P2, GTPBP10, ME2, ZNF426, CEP57, XRCC2, TCEANC2, CLK4, TSEN2, RNFT2, ZNF70, RP11-449H3.3, FGF23, HECW1, GEMIN6, PTCD3, ZBTB3, LRRC57, EFCAB11, ARMC10, PMS2CL, HAUS2, ALMS1,
RBM28, ZC3H8, YAF2, TMEM116, ZNF383, BCAS4, INPP5B, ZBTB8B, CFAP97D1, PUS7L, TSPAN10, ZFP30, TRAPPC2, ZNF234, DFFA, ZCCHC8, DHODH, NDUFV3, ZNF587B, AGO3, RBM34, ZNF567, MAPKAPK5, ZNF713, ANGEL2,
HERC2P5, ZNF26, ZNF665, GPSM2, ZNF347, ABHD1, DFFB, NANOG, NPHP3, GUSBP2, MEGF11, ZNF431, DRAXIN, ZNF793, PDE6A, ZNF302, HERC2P8, RIMBP3C, SLC51A, NEUROD2, ZNF556, TTC16, ZBTB37, METTL6, ZNF394,
TCF23, UQCRHL, MTO1, TNFRSF9, MTFMT, DBP, SLITRK5, NBEAL1, CEP83, ORC2, ANKRD36BP2, TULP4, SLC1A6, METTL2B, ZNG1C, SMG1P1, PCBD2, ZNF573, PPARGC1B, EXOSC6, SMYD4, CRLF3, FAM133B, FAM227A, AP1M1,
SLC13A4, IFT38, ARSG, MTHFD2L, MORN3, ZNF169, CSMD3, NPFFR1, RNF168, MYCBPAP, CHD1, PIK3R3, PRRG3, NPHP1, DRC8, H2BC18, ZNF788P, WHAMMP3, SAG, CRX, HOMER1, CCDC180, RBM15, ZNF264, TFDP2,
COLEC12, CEACAM22P, MRPL30, SRGAP1, COA1, RILPL1, PTCD1, FEM1A, TIGD1, RPS6KA5, FGGY, PINLYP, RAD51D, MITD1, CHEK2, MDN1, STAC2, PANK2, ZKSCAN5, DMAC2L, FOXK1, H2BC8, ZNF766, ATP1A4, TMEM266,
POU5F1B, MRE11, KIAA0586, RYR3, ZNF280C, PRPF40A, MYO9A, YIPF4, TMEM78, NUBPL, TOR1AIP2, MED17, ESCO2, SMG1P7, AFF3, ATM, MPLKIP, C2orf92, FCAR, UNC13C, ASPA, RP11-153I24.5, RP11-111M22.2, GAPVD1, ZNF529,
MRPS31P5, GK5, PLEKHA3, HELB, MAS1, STARD8, CYP1A2, ZBTB35, FBXO24, PEX1, CHEK1, DIS3, SANBR, B3GNT4, GINS4, RP11-436M15.1, ZNF829, CA5A, ZNF570, H2BC15, RP11-176H8.1, RRP8, PSMG4, CDC42EP3P1, CYP27C1,
LSM8, RBM39, UBE3D, NCBP3, SCIMP, LYRM4, AKAP5, TMEM170A, ARHGAP5, FERRY3, ZNF791, ZNF250, AC073065.3, CFAP74, SCLY, ZFP14, CD300LG, NABP1, ISY1, PARD6B, CATSPERG, PPP5D1P, ZNF382, GPR37L1, ZC3H12D
